Organism: Homo sapiens
Source: KEA3, mentha library
Content: binding partners from mentha

Interacting proteins (40):
- FOXJ1 (forkhead box J1)
- GTF2IRD2 (GTF2I repeat domain containing 2)
- SSR4 (signal sequence receptor subunit 4)
- CDK5 (cyclin dependent kinase 5)
- MAGED2 (MAGE family member D2)
- PPP5C (protein phosphatase 5 catalytic subunit)
- CDK12 (cyclin dependent kinase 12)
- STUB1 (STIP1 homology and U-box containing protein 1)
- PSMD1 (proteasome 26S subunit, non-ATPase 1)
- POLR2B (RNA polymerase II subunit B)
- FKBP8 (FKBP prolyl isomerase 8)
- HAX1 (HCLS1 associated protein X-1)
- PSMC6 (proteasome 26S subunit, ATPase 6)
- EEF2 (eukaryotic translation elongation factor 2)
- HDAC1 (histone deacetylase 1)
- RAF1 (Raf-1 proto-oncogene, serine/threonine kinase)
- NOP58 (NOP58 ribonucleoprotein)
- SLC9A6 (solute carrier family 9 member A6)
- TRAFD1 (TRAF-type zinc finger domain containing 1)
- PANK4 (pantothenate kinase 4 (inactive))
- CCNH (cyclin H)
- NME2 (NME/NM23 nucleoside diphosphate kinase 2)
- CDK2 (cyclin dependent kinase 2)
- ERC1 (ELKS/RAB6-interacting/CAST family member 1)
- MAK (male germ cell associated kinase)
- FANCD2 (FA complementation group D2)
- ZNF146 (zinc finger protein 146)
- CILK1 (ciliogenesis associated kinase 1)
- RFX3 (regulatory factor X3)
- CDK7 (cyclin dependent kinase 7)
- ATP1A1 (ATPase Na+/K+ transporting subunit alpha 1)
- TRIM2 (tripartite motif containing 2)
- CSNK2B (casein kinase 2 beta)
- NTPCR (nucleoside-triphosphatase, cancer-related)
- ACMSD (aminocarboxymuconate semialdehyde decarboxylase)
- PSMB2 (proteasome 20S subunit beta 2)
- PSMB5 (proteasome 20S subunit beta 5)
- XYLT2 (xylosyltransferase 2)
- SMC1A (structural maintenance of chromosomes 1A)
- RBBP4 (RB binding protein 4, chromatin remodeling factor)

Kinase: CDK20 (cyclin dependent kinase 20)
